# poor coordination

Organism: Homo sapiens
Source: Harmonizome dataset HPO Gene-Disease Associations
Set type: phenotype
Association: gene-phenotype associations by mapping disease genes to disease phenotypes
Measurement: association by data aggregation

Genes (23):
NSD1, SLC6A8, BBS5, LZTFL1, MTR, BBS1, BBS2, CEP290, SLC25A15, ARL6, BBS7, WDPCP, ERCC4, MKKS, TTC8, BBS4, BBS9, CREBBP, MKS1, BBS12, BBS10, TRIM32, IFT27

Link: http://compbio.charite.de/hpoweb/showterm?id=HP:0002370
